# MAP1LC3C

Organism: Homo sapiens
Source: Harmonizome dataset Pathway Commons Protein-Protein Interactions
Set type: interacting protein
Association: protein-protein associations from low-throughput or high-throughput protein-protein interaction data
Measurement: association by data aggregation

microtubule-associated protein 1 light chain 3 gamma. Autophagy is a highly regulated bulk degradation process that plays an important role in cellular maintenance and development. MAP1LC3C is an ortholog of the yeast autophagosome protein Atg8 (He et al., 2003 [PubMed 12740394]).[supplied by OMIM, Nov 2010] (NCBI Entrez Gene Database, 440738)

Genes (59):
ANKFY1, NSMAF, TBC1D2B, KBTBD6, CALCOCO2, KBTBD7, SF3A1, APOBEC3B, TECPR2, ATG2A, RNF123, ATG16L1, IPO5, PIK3R4, STK3, NIPSNAP1, TFCP2, GABARAPL2, GABARAP, ATG5, ATG10, GMPPA, SAFB2, ATG13, HADHB,
ATG3, RB1CC1, FYCO1, RASSF5, ULK1, NBR1, FNIP1, CLINT1, TAX1BP1, HADHA, TBC1D15, GYS1, STK4, ATG7, RASSF1, PRKAR1A, DNAAF4, NEK9, SQSTM1, NIPSNAP2, ATG4B, KEAP1, FLCN, FNBP1, HNRNPA2B1,
USP11, UBA5, LACRT, PDCD6IP, RABGAP1, PIK3C3, GABARAPL1, NCOA7, NEDD4

Link: http://www.ncbi.nlm.nih.gov/gene/440738
